Gene set: MP_IMPAIRED_AUTOPHAGY
Species: Mus musculus
Database: MSigDB 2026.2.Mm, Mammalian Phenotype Ontology
Description: impairment of the catabolic process involving the degradation of a cell's own components through the lysosomal machinery
Exact source: MP:0030940

Members (41):
- AA467197
- Ambra1 (autophagy/beclin 1 regulator 1)
- Anxa11 (annexin A11)
- Ap5z1 (adaptor-related protein complex 5, zeta 1 subunit)
- Arfip2 (ARF interacting protein 2)
- Armc3 (armadillo repeat containing 3)
- Atg16l1 (autophagy related 16 like 1)
- Atg4b (autophagy related 4B, cysteine peptidase)
- Atg4c (autophagy related 4C, cysteine peptidase)
- Atg9a (autophagy related 9A)
- Atp13a2 (ATPase type 13A2)
- Atp6v0a1 (ATPase, H+ transporting, lysosomal V0 subunit A1)
- Atpaf1 (ATP synthase mitochondrial F1 complex assembly factor 1)
- Becn1 (beclin 1, autophagy related)
- Becn2 (beclin 2)
- Cacna2d3 (calcium channel, voltage-dependent, alpha2/delta subunit 3)
- Chchd2 (coiled-coil-helix-coiled-coil-helix domain containing 2)
- Ct55 (cancer/testis antigen 55)
- Epg5 (ectopic P-granules 5 autophagy tethering factor)
- Fndc5 (fibronectin type III domain containing 5)
- Fyco1 (FYVE and coiled-coil domain containing 1)
- Hgsnat (heparan-alpha-glucosaminide N-acetyltransferase)
- Hprt1 (hypoxanthine phosphoribosyltransferase 1)
- Hspb8 (heat shock protein family B (small) member 8)
- Impg2 (interphotoreceptor matrix proteoglycan 2)
- Lamp2 (lysosomal-associated membrane protein 2)
- Laptm4b (lysosomal-associated protein transmembrane 4B)
- Mtm1 (X-linked myotubular myopathy gene 1)
- Nek9 (NIMA (never in mitosis gene a)-related expressed kinase 9)
- Nhlrc1 (NHL repeat containing 1)
- Nrbf2 (nuclear receptor binding factor 2)
- Optn (optineurin)
- Pfn3 (profilin 3)
- Pfn4 (profilin family, member 4)
- Ppargc1a (peroxisome proliferative activated receptor, gamma, coactivator 1 alpha)
- Sh3glb2 (SH3-domain GRB2-like endophilin B2)
- Tecpr2 (tectonin beta-propeller repeat containing 2)
- Tmem106b (transmembrane protein 106B)
- Tmem41b (transmembrane protein 41B)
- Ubap1 (ubiquitin-associated protein 1)
- Znfx1 (zinc finger, NFX1-type containing 1)
